Ovarian insufficiency familial
Homo sapiens, Enrichr library Rare Diseases AutoRIF Gene Lists

Set type: genes associated with a disease
Resource: https://amp.pharm.mssm.edu/geneshot/

Genes (194):
C3, SOX2, EIF2B1, DIAPH2, LHCGR, SYCP1, MRPS22, EMILIN2, DDX4, FOS, KHDRBS1, HARS2, FOXL2, MSH5, REN, AFF2, CYP21A2, SRD5A2, EGFR, MT-CO1, SRI, MFN2, HSP90AB1, HP, OTC,
NOBOX, CYP21A1P, ACSL6, ACR, TWNK, FANCD2, CUL3, VDR, GGN, GCM2, AMHR2, MLH1, PRL, STAR, BMP15, SGO2, SCD, DPT, RET, PML, PSMC3IP, POLR2C, FANCE, CCNE2, SMAD1,
EIF4ENIF1, ERCC6, B2M, KIT, DAZL, PGBD3, ABCG5, FMR1, SF1, ZFPM2, PCCB, FXR1, LARS2, NR0B1, GDF9, POR, NFE2L2, NBN, BRCA1, PGC, MIP, VIP, DPPA3, NR5A2, TGFB2,
TWIST1, GALT, TNXB, IKBKG, GATA4, HELQ, SETX, LGR4, C9orf72, SYCE1, SMAD7, ATM, MSN, SHBG, GREM1, LOX, IGF1, ABCG8, SDHA, DMC1, CANX, RCC1, AFP, NR5A1, FANCM,
MCM9, TRIO, E2F1, CLPP, HSPA5, ZP3, POF1B, NANOG, HSD17B4, EIF2B2, KCND2, PTH, INHA, FSHR, CBL, CYP7A1, FIGLA, CRP, PCCA, PANX1, RBL2, STRA8, SMARCA2, MALL, ID2,
NALF1, ESR2, NOS2, DDB1, GATA2, MARS1, ESR1, DLX6, HES5, CLDN14, INHBB, ATXN2, SRY, SPIDR, MPO, NUP107, LMNA, HLA-DRB1, ID1, WNT3A, WNT4, AHR, HEBP1, EDEM1, STAG3,
ITCH, PTEN, MCM8, PGD, PAH, RBMX, CXCL12, MSH4, HFM1, CTNNB1, CBS, EIF4E, CPEB1, NANOS1, MARCO, EGF, HDX, CYP19A1, POMC, RCBTB1, FOXE1, AIRE, BBC3, CALR, DLX5,
NANOS3, PTER, CETN2, BRCA2, LARS1, C4B, MAP3K1, PRDM1, PIP, MYC, NANOS2, TBX4, AMH, FXR2, EIF2B5, AFM, ARNT, BAX, PGRMC1
